Organism: Mus musculus
Source: Gene Ontology annotations
Aspect: molecular function
Evidence codes: IBA biological aspect of ancestor; IDA direct assay; IEA electronic annotation; IMP mutant phenotype; ISO sequence orthology

Genes annotated directly (2):
- Drd1: enables, IDA (occurs in corpus striatum) PMID:11069937; IDA (occurs in frontal cortex) PMID:12097513; IDA (occurs in corpus striatum) PMID:12930822; IMP PMID:13679419; 13 more
- Drd5: enables, IMP PMID:13679419; IDA (occurs in amygdala) PMID:16962565; IDA (occurs in hippocampus) PMID:16962565; IBA; 2 more

GO term: dopamine neurotransmitter receptor activity, coupled via Gs
Combining with the neurotransmitter dopamine and activating adenylate cyclase via coupling to Gs to initiate a change in cell activity.
Identifier: GO:0001588
Parent terms: is a dopamine neurotransmitter receptor activity
